# NECA TTD 00009638

Organism: Homo sapiens
Source: Enrichr library DSigDB
Set type: genes related to a drug: targets, kinase assay hits, perturbation signatures and literature links
Resource: http://tanlab.ucdenver.edu/DSigDB/DSigDBv1.0/

Genes (17):
ADORA1, ADORA2A, ADORA2B, ADORA3, AVPR1B, GRK2, KCNJ1, MAPK1, MRGPRX1, NPY1R, NPY2R, RGS4, RXFP1, RXFP2, SLC5A7, TRHR, TSHR
